# 1-Organyl-2-lyso-sn-glycero-3-phosphocholine

Organism: Homo sapiens
Source: Harmonizome dataset MW Enzyme Metabolite Associations
Set type: metabolite
Association: protein-metabolite associations from low-throughput or high-throughput metabolomics studies
Measurement: association by data aggregation

Genes (23):
PLA2G10, PLA2G6, PLA2G1B, LPCAT2, PLA2G4E, PLA2G3, PLB1, PLA2G4C, PLAAT3, PLA2G2F, PLA2G4B, LPCAT1, PLA2G4A, JMJD7-PLA2G4B, PLA2G4D, PLA2G2E, PLA2G7, PLA2G5, PLA2G4F, MBOAT2, PAFAH1B1, PLA2G2A, PLA2G2D

Link: https://www.kegg.jp/entry/C04317
